Gene list: TG(20:0/20:3n6/o-18:0)
Species: Homo sapiens
Database: Harmonizome dataset HMDB Metabolites of Enzymes
Link: http://www.hmdb.ca/metabolites/HMDB45970
Set type: metabolite
Association: protein-metabolite associations by manual literature curation
Measurement: association by literature curation

Genes (34):
DGAT2 P4HB APOE CEL DGAT1 MOGAT1 APOA4 PNLIPRP2 SLC27A1 PNLIPRP1 MOGAT3 APOC3 LIPC APOB PNLIP CES1 PLB1 MOGAT2 CD36 CPT1B PNPLA4 LIPA LPL LIPG CPT2
LIPF APOA5 MTTP MGLL LIPE APOA1 CPT1A CETP PNPLA3
